KARS
Homo sapiens, miEAA, miRTarBase mature

microRNAs (20):
hsa-miR-4768-5p, hsa-miR-6747-3p, hsa-miR-4436b-5p, hsa-miR-484, hsa-miR-6833-3p, hsa-miR-6845-3p, hsa-miR-1226-3p, hsa-miR-5011-5p, hsa-miR-4279, hsa-miR-6873-3p, hsa-miR-1277-5p, hsa-miR-190a-3p, hsa-miR-4666b, hsa-miR-192-3p, hsa-miR-1976, hsa-miR-323b-3p, hsa-miR-122-3p, hsa-miR-5011-3p, hsa-miR-4722-3p, hsa-miR-6727-3p
